Organism: Homo sapiens
Source: Enrichr library Jensen COMPARTMENTS
Set type: proteins located in a subcellular compartment
Resource: http://compartments.jensenlab.org/

Genes (159):
KLHL22 KLHL36 KLHL34 UBE2S KLHL11 KLHL1 SKP1 ANAPC4 DCAF16 KLHL38 KLHL27 KBTBD11 KLHL21 KLHL13 DCAF11 KLHDC7B BTBD6 GAN CKS1BP7 ANAPC1 RNF7 KCTD10 FBXO9 ANAPC7 KBTBD2
COMMD1 FBH1 FBXW7 ANAPC15 ZYG11A CDC16 BTBD2 BACH2 FBXO6 DCAF17 KLHL42 ERCC8 ZYG11B FBXO7 CUL4A KLHL28 KLHL17 KLHL2 UBE2C DCAF5 DCAF12 CDC27 ABTB3 CCIN ASB2
FBXL7 KCTD2 FBXL2 BACH1 BTBD9 KBTBD12 FBXW4 KBTBD7 KBTBD4 BTBD1 FBXW5 SPOP CRBN FBXL5 FBXO31 FBXO44 FBXL22 KLHL41 FBXO2 DDB2 FBXL19 BUB1B DCAF8 KLHL26 FBXO39
KLHL15 SPOPL KLHL14 CKS2 KCTD5 FBXO17 DCAF13 CDC26 KLHL31 FBXO25 CDKN1B USP47 KLHL32 CUL9 ELOB CDC23 RBX1 CKS1B KLHL25 DTL ZER1 KLHL23 FBXW8 KLHL40 KBTBD6
KLHL10 GLMN ANAPC2 KLHL8 CAND1 CUL1 TNFAIP1 ASB4 ANAPC16 KLHL3 KLHL18 CUL3 KLHL12 KLHL9 CUL2 ANAPC5 PLRG1 DCAF10 BTBD18 KBTBD8 FBXL3 KBTBD13 KCTD17 FBXO27 ABTB2
FBXL15 FBXO32 DCAF7 KLHL29 KEAP1 ANAPC13 CCNF KLHDC8A TRPC4AP FBXW11 CACUL1 BTBD3 KLHL5 DCAF4 SKP2 KLHL33 KLHL7 KCTD13 BTRC DCAF6 KLHL20 CUL4B ENC1 KLHL24 KLHDC7A
DDB1 KLHL4 KBTBD3 ANAPC11 FBXO4 CUL7 ANAPC10 ABTB1 KLHL30

Gene list: cullin-RING ubiquitin ligase complex
